GO term: DNA catabolic process
Species: Saccharomyces cerevisiae S288C
Database: Gene Ontology annotations
Description: The cellular DNA metabolic process resulting in the breakdown of DNA, deoxyribonucleic acid, one of the two main types of nucleic acid, consisting of a long unbranched macromolecule formed from one or two strands of linked deoxyribonucleotides, the 3'-phosphate group of each constituent deoxyribonucleotide being joined in 3',5'-phosphodiester linkage to the 5'-hydroxyl group of the deoxyribose moiety of the next one.
Identifier: GO:0006308
Synonyms: DNA breakdown; DNA catabolism; DNA degradation
Parent terms: is a DNA metabolic process; is a nucleic acid catabolic process
Child terms with annotated genes: apoptotic DNA fragmentation (2); mitochondrial DNA catabolic process (1)
Aspect: biological process
Evidence codes: IDA direct assay; IEA electronic annotation; IMP mutant phenotype

Genes annotated directly (3):
- MUS81 (Mus81p): involved in, IEA
- NUC1 (ribonuclease): involved in, IDA PMID:3286639
- SAE2 (ssDNA endodeoxyribonuclease SAE2): acts upstream of or within, IDA PMID:18042458; IMP PMID:18042458

Further genes annotated to more specific terms (2):
- MIP1 (DNA-directed DNA polymerase gamma MIP1)
- YBL055C (3'-5'-exodeoxyribonuclease)
